Organism: Rattus norvegicus
Source: Rat Genome Database disease ontology annotations
Evidence codes: ISO sequence orthology

Genes annotated directly (1):
- Nars2 (asparaginyl-tRNA synthetase 2, mitochondrial): ISO from OMIM; ISO from ClinVar PMID:17576681; ISO from ClinVar PMID:25741868

Disease: autosomal recessive nonsyndromic deafness 94
An autosomal recessive nonsyndromic deafness characterized by prelingual profound sensorineural hearing loss that has material basis in homozygous or compound heterozygous mutation in the NARS2 gene on chromosome 11q14.1.
Identifier: DOID:0111641
Synonyms: autosomal recessive deafness 94; DFNB94; HEARING LOSS, AUTOSOMAL RECESSIVE 94
Parent terms: is a autosomal recessive nonsyndromic deafness
